Periodontitis
Homo sapiens, Harmonizome dataset DISEASES Experimental Gene-Disease Association Evidence Scores 2025

Inflammation and loss of connective tissues supporting or surrounding the teeth. This may involve any part of the PERIODONTIUM. Periodontitis is currently classified by disease progression (CHRONIC PERIODONTITIS; AGGRESSIVE PERIODONTITIS) instead of age of onset. (From 1999 International Workshop for a Classification of Periodontal Diseases and Conditions, American Academy of Periodontology) (Experimental Factor Ontology, EFO_0000649)

Set type: disease
Association: gene-disease associations by integrating evidence from experimental studies
Measurement: genetic association by data aggregation from genome-wide association and other genetic association studies

Genes (69):
TCF7L2, FTO, RPGRIP1L, THADA, ZFP36L2, SOHLH1, TIGAR, IGF2BP2, LCN9, PAEP, OBP2A, CCND2, GLT6D1, TRA2B, FGF23, KCNT1, ZFHX3, PRMT8, CRACR2A, ARAP1, ATG16L2, PDE2A, FCHSD2, STARD10, EHBP1L1,
ZNRD2, FAM89B, KCNK7, FRMD8, SCYL1, MAP3K11, LTBP3, AKAP6, NPAS3, ERI1, PPP1R3B, SIGLEC14, HAS1, SPACA6, SIGLEC5, SIGLEC6, ZNF175, HLA-DRA, BTNL2, TSBP1, RETREG3, MLX, HSD17B1, PSMC3IP, COASY,
ATP6V0A1, PLEKHH3, TUBG2, NAGLU, TUBG1, IGF2, TH, ASCL2, INS-IGF2, INS, SHISA9, ATP5MC1, CALCOCO2, GIP, TTLL6, SNF8, UBE2Z, ITGB6, RBMS1
